Gene list: defense response to Gram-positive bacterium (GO:0050830)
Species: Drosophila melanogaster
Database: FlyEnrichr library GO Biological Process GeneRIF Predicted zscore
Set type: genes predicted for the term from their co-expression with genes already linked to it

Genes (81):
C1GalTA, Stat92E, Prestin, drpr, Spn42Da, edin, Pld, MTF-1, et, eIF4G1, Lip4, Myo31DF, Pak3, CrebB, IP3K2, Best1, spz, CecA1, Sap-r, pyr, pirk, Esyt2, crq, mthl10, Dro,
PGRP-LC, Tep4, LanB1, Ilp6, puc, subdued, AttA, Zip89B, Tig, PGRP-SD, dl, Rel, mys, Idgf6, CecB, scb, PPO1, Irk1, Sr-CI, Pvr, GlcT, Idgf1, Sply, dia, Hml,
CrebA, myo, Itgbn, l(2)gd1, Galphaf, p38a, pes, PPO2, CG42637, Graf, PGRP-LF, GM130, Mtk, DptA, Gyc76C, Ire1, Rme-8, egh, Idgf3, Su(dx), PGRP-LB, Lapsyn, GEFmeso, schlank, Indy,
Slik, Adgf-A, Trpml, LKRSDH, stac, hry
